Organism: Homo sapiens
Source: DisGeNET, all sources
Class: Disease or Syndrome

Score 0.3 or more (1):
CBLIF

Score below 0.1, mostly text-mined (17):
- MIF (macrophage migration inhibitory factor)
- MT3 (metallothionein 3)
- TLR2 (toll like receptor 2)
- CLEC7A (C-type lectin domain containing 7A)
- ALB (albumin)
- CRP (C-reactive protein)
- CYP2C19 (cytochrome P450 family 2 subfamily C member 19)
- IL4 (interleukin 4)
- IL15 (interleukin 15)
- IL17A (interleukin 17A)
- MTR (5-methyltetrahydrofolate-homocysteine methyltransferase)
- MYD88 (MYD88 innate immune signal transduction adaptor)
- CCL2 (C-C motif chemokine ligand 2)
- CCL3 (C-C motif chemokine ligand 3)
- TLR4 (toll like receptor 4)
- CUBN (cubilin)
- AMN (amnion associated transmembrane protein)

Disease: Intrinsic Factor Deficiency
UMLS: C1394891
